Organism: Homo sapiens
Source: Harmonizome dataset LINCS KinomeScan Kinase Inhibitor Targets
Set type: small molecule
Association: kinase-small molecule associations by percent inhibition of kinase by small molecule
Measurement: chemical bioactivity

Genes (33):
CAMK1D, CLK1, TTK, GAK, CAMK2A, CLK4, CAMK2G, DYRK1B, DAPK3, DAPK2, PHKG2, MINK1, DCLK3, DYRK2, HIPK4, MAP4K2, CAMKK2, ULK1, DCLK1, LTK, CDK7, TNIK, PHKG1, ERN1, PLK3,
CAMK1, CAMK1G, ALK, CLK3, MAP3K15, DAPK1, ULK2, MAPK7

Gene list: XMD15-27
